Set: Total sugars intake 100008 raw
Species: Homo sapiens
Database: Enrichr library UK Biobank GWAS v1
Set type: genes mapped to variants associated with a trait
Resource: https://www.ukbiobank.ac.uk/tag/gwas/

Genes (13):
- ST7L (suppression of tumorigenicity 7 like)
- GMEB2 (glucocorticoid modulatory element binding protein 2)
- CFAP300 (cilia and flagella associated protein 300)
- DSC1 (desmocollin 1)
- FMR1 (fragile X messenger ribonucleoprotein 1)
- RNF150 (ring finger protein 150)
- CFAP418 (cilia and flagella associated protein 418)
- SMIM21 (small integral membrane protein 21)
- B3GALT1 (beta-1,3-galactosyltransferase 1)
- ARL4C (ARF like GTPase 4C)
- RAC3 (Rac family small GTPase 3)
- SDK1 (sidekick cell adhesion molecule 1)
- ITCH (itchy E3 ubiquitin protein ligase)
